regulation of transcription from RNA polymerase II promoter by glucose (GO:0000430)
Homo sapiens, miEAA, GO Annotations indirect mature

microRNAs (18):
hsa-let-7c-5p, hsa-miR-10a-5p, hsa-miR-1295b-5p, hsa-miR-1343-5p, hsa-miR-149-5p, hsa-miR-1912-3p, hsa-miR-211-3p, hsa-miR-320a-3p, hsa-miR-335-5p, hsa-miR-339-5p, hsa-miR-362-3p, hsa-miR-4668-5p, hsa-miR-6081, hsa-miR-6510-5p, hsa-miR-711, hsa-miR-92b-3p, hsa-miR-93-3p, hsa-miR-939-5p
